Organism: Homo sapiens
Source: Enrichr library PFOCR Pathways 2023
Set type: genes read from a pathway figure of a published paper
Resource: https://pfocr.wikipathways.org/

Genes (18):
ZAP70 MYD88 RELA LCK BCR NLK TRAF6 LTA TRAF2 TRAF3 RELB CD40 TRADD BTK LTB SYK BCL10 REL

Gene set: PMC7404026 F1
Study: PMC7404026
